Organism: Xenopus tropicalis
Source: Alliance of Genome Resources disease annotations
Evidence codes: IEA electronic annotation

Associated genes (8):
- errfi1 (ERBB receptor feedback inhibitor 1): marker via orthology, IEA based on Errfi1 (Rno)
- LOC105946102 (synaptotagmin-13-like): marker via orthology, IEA based on Syt13 (Rno)
- LOC108644502 (synaptotagmin-13-like): marker via orthology, IEA based on Syt13 (Rno)
- pmp22 (peripheral myelin protein 22): marker via orthology, IEA based on Pmp22 (Rno)
- serpina10 (serpin peptidase inhibitor, clade A (alpha-1 antiproteinase, antitrypsin), member 10): marker via orthology, IEA based on Serpina10 (Rno)
- slit2 (slit guidance ligand 2): marker via orthology, IEA based on Slit2 (Rno)
- syt13 (synaptotagmin 13): marker via orthology, IEA based on Syt13 (Rno)
- tgfbr2 (transforming growth factor beta receptor 2): marker via orthology, IEA based on Tgfbr2 (Rno)

Disease: small intestine carcinoid neuroendocrine tumor
A neuroendocrine tumor that has material basis in cells of the neuroendocrine system and that is located in the small intestine.
Identifier: DOID:0050925
Parent terms: is a small intestine cancer; is a neuroendocrine tumor
